Calf muscle hypertrophy
Homo sapiens, DisGeNET, all sources

UMLS: C1843057
Class: Finding

Score 0.1 to 0.3 (46):
- ACTA1 (actin alpha 1, skeletal muscle)
- BIN1 (bridging integrator 1)
- AR (androgen receptor)
- CAPN3 (calpain 3)
- CAV3 (caveolin 3)
- DAG1 (dystroglycan 1)
- DMD (dystrophin)
- DNM2 (dynamin 2)
- FKTN (fukutin)
- FRG1 (FSHD region gene 1)
- ITGA7 (integrin subunit alpha 7)
- KCNA1 (potassium voltage-gated channel subfamily A member 1)
- LAMA2 (laminin subunit alpha 2)
- LMNA (lamin A/C)
- MYF6 (myogenic factor 6)
- MYL2 (myosin light chain 2)
- PLEC (plectin)
- PLIN1 (perilipin 1)
- PMP22 (peripheral myelin protein 22)
- RYR1 (ryanodine receptor 1)
- SGCA (sarcoglycan alpha)
- SGCB (sarcoglycan beta)
- SGCD (sarcoglycan delta)
- SGCG (sarcoglycan gamma)
- SLC25A1 (solute carrier family 25 member 1)
- TPM2 (tropomyosin 2)
- TPM3 (tropomyosin 3)
- TTN (titin)
- DYSF (dysferlin)
- LTBP4 (latent transforming growth factor beta binding protein 4)
- TCAP (titin-cap)
- HACD1 (3-hydroxyacyl-CoA dehydratase 1)
- LARGE1 (LARGE xylosyl- and glucuronyltransferase 1)
- POMT1 (protein O-mannosyltransferase 1)
- GMPPB (GDP-mannose pyrophosphorylase B)
- POMT2 (protein O-mannosyltransferase 2)
- MAP3K20 (mitogen-activated protein kinase kinase kinase 20)
- DPM3 (dolichyl-phosphate mannosyltransferase subunit 3, regulatory)
- LIMS2 (LIM zinc finger domain containing 2)
- SELENON (selenoprotein N)
- CIDEC (cell death inducing DFFA like effector c)
- MTMR14 (myotubularin related protein 14)
- FKRP (fukutin related protein)
- POMGNT2 (protein O-linked mannose N-acetylglucosaminyltransferase 2 (beta 1,4-))
- ANO5 (anoctamin 5)
- CRPPA (CDP-L-ribitol pyrophosphorylase A)
